Factor: KAT7 (lysine acetyltransferase 7) (part 4 of 4)
Species: Homo sapiens
Database: GTRD 20.06
Method: at least one ChIP-seq meta-cluster of the factor in the promoter, -1000 to +100 bp from the transcription start site

Bound genes, continued:
RNF181, RNF187, RNF19A, RNF19B, RNF2, RNF207, RNF208, RNF213-AS1, RNF214, RNF216, RNF220, RNF25, RNF31, RNF38, RNF4, RNF40, RNF44, RNF6, RNF7, RNFT1, RNFT1-DT, RNFT2, RNH1, RNMT, RNPC3,
RNPC3-DT, RNPS1, RNU1-1, RNU1-6P, RNU12, RNU2-17P, RNU2-63P, RNU4-2, RNU4ATAC, RNU5A-1, RNU5A-8P, RNU5D-1, RNU6-1, RNU6-1154P, RNU6-599P, RNU6-728P, RNU6-8, RNU6-9, RNU6-92P, RNU7-1, RNU7-27P, RNU7-70P, RNVU1-14, RNVU1-15, RNVU1-19,
RNVU1-2, RNVU1-27, RNVU1-28, RNVU1-31, RNVU1-7, RNY4P10, RO60, ROBO1, ROCK1, ROCK2, ROGDI, ROM1, ROMO1, ROR1, RPA1, RPA3, RPAIN, RPAP1, RPAP2, RPAP3, RPGR, RPGRIP1, RPGRIP1L, RPH3AL, RPL10,
RPL11, RPL12, RPL13, RPL13A, RPL13P5, RPL14, RPL15, RPL17, RPL17-C18orf32, RPL18, RPL18A, RPL19, RPL21, RPL22, RPL22L1, RPL22P19, RPL23, RPL23A, RPL23AP21, RPL23AP5, RPL23AP82, RPL24, RPL26, RPL26L1, RPL26L1-AS1,
RPL27, RPL27A, RPL28, RPL29, RPL3, RPL30, RPL32, RPL34, RPL34-DT, RPL36, RPL36A, RPL36A-HNRNPH2, RPL37, RPL37A, RPL37A-DT, RPL39, RPL4P6, RPL5, RPL6, RPL7, RPL7A, RPL7L1, RPL8, RPL9, RPL9P14,
RPLP0, RPLP1, RPLP2, RPP14, RPP25L, RPP38, RPP38-DT, RPRD1A, RPRD1B, RPRD2, RPS10, RPS10-NUDT3, RPS11, RPS12, RPS13, RPS14, RPS15, RPS15A, RPS16, RPS17, RPS18, RPS19, RPS19BP1, RPS2, RPS20,
RPS21, RPS21-DT, RPS23, RPS24, RPS25, RPS26, RPS27, RPS27A, RPS27L, RPS29, RPS2P50, RPS3, RPS3A, RPS4X, RPS4XP16, RPS4Y1, RPS5, RPS6KA3, RPS6KA4, RPS6KA5, RPS6KB2, RPS6KC1, RPS6KL1, RPS7, RPS8,
RPSA, RPSAP31, RPSAP52, RPTOR, RPUSD1, RPUSD2, RPUSD3, RRAGA, RRAGC-DT, RRAS, RRAS2, RRBP1, RREB1, RRM1, RRM2, RRM2B, RRN3P1, RRN3P3, RRP1, RRP12, RRP15, RRP1B, RRP36, RRP7A, RRP7BP,
RRP8, RRP9, RRS1-DT, RS1, RSAD1, RSBN1, RSBN1L, RSF1, RSL1D1, RSL24D1, RSPH3, RSRP1, RTCA, RTEL1, RTEL1-TNFRSF6B, RTF2, RTKN, RTKN2, RTL10, RTN3, RTN4, RTN4IP1, RTN4R, RTRAF, RTTN,
RUBCN, RUFY1, RUFY2, RUFY3, RUMY1, RUMY2, RUMY4, RUNDC3B, RUNX2, RUSC1, RUSC1-AS1, RUSF1, RUSF1-DT, RWDD1, RWDD2A, RWDD2B, RWDD3, RWDD3-DT, RXRB, RXYLT1, S100A11, S100A16, S100A2, S100P, S100PBP,
SAAL1, SACK1G, SACM1L, SAE1, SAFB, SAFB2, SALL1, SAMD13, SAMD15, SAMD4A, SAMD4B, SAMD5, SAMTOR, SANBR, SAP130, SAP18, SAP30, SAP30-DT, SAP30BP, SAP30L, SAP30L-AS1, SAPCD2, SAR1A, SAR1B, SARAF,
SARM1, SARNP, SART3, SAT1, SAT1-DT, SAT2, SATB1, SATB2, SATB2-AS1, SAV1, SAXO1, SAXO2, SAXO4, SAXO5, SAYSD1, SBDS, SBDSP1, SBNO1, SBNO1-AS1, SBNO2, SCAANT1, SCAF1, SCAF11, SCAF4, SCAF8,
SCAI, SCAMP1-AS1, SCAMP2, SCAMP4, SCAMP5, SCAND3, SCAND3-AS1, SCAP, SCAPER, SCARB2, SCARNA13, SCARNA16, SCARNA17, SCARNA2, SCD, SCFD1, SCG3, SCGN, SCLT1, SCLY, SCMH1, SCMH1-DT, SCML2, SCN1A, SCN8A,
SCNN1G, SCO1, SCO2, SCOC, SCP2, SCRIB, SCRN1, SCRN2, SCRT1, SCUBE1, SCYL1, SDAD1, SDAD1P1, SDC1, SDC4, SDCBP, SDCBP2, SDCCAG8, SDE2, SDF2, SDF2L1, SDF4, SDHAF1, SDHAF3, SDHAP1,
SDHAP2, SDHAP3, SDHB, SDHD, SDSL, SEC11A, SEC11C, SEC13, SEC14L1, SEC14L2, SEC22A, SEC22C, SEC23A, SEC23IP, SEC24A, SEC24B, SEC24B-AS1, SEC24C, SEC31A, SEC61A1, SEC61A2, SEC61B, SEC61G, SEC61G-DT, SEC63,
SECISBP2, SECISBP2L, SECTM1, SEH1L, SEL1L, SEL1L2, SELENOF, SELENOI, SELENOP, SELENOW, SEM1, SEMA3B, SEMA3C, SEMA3F, SEMA3G, SEMA4B, SEMA4C, SEMA6A, SEMA6A-AS1, SEMA6A-AS2, SENP2, SENP3, SENP6, SENP8, SEPHS1,
SEPHS2, SEPSECS, SEPTIN1, SEPTIN10, SEPTIN11, SEPTIN2, SEPTIN7, SEPTIN7P13, SEPTIN7P2, SEPTIN7P9, SEPTIN8, SEPTIN9, SERBP1, SERF2, SERGEF, SERINC4, SERINC5, SERPINA1, SERPINA10, SERPINA11, SERPINA6, SERPINB1, SERPINB6, SERPINB8, SERPINE1,
SERPINF1, SERPINI1, SERTAD2, SERTAD3, SERTAD3-AS1, SESN1, SESN2, SET, SETD1B, SETD2, SETD3, SETD4, SETD6, SETD9, SETDB1, SETDB2, SEZ6, SF1, SF3A1, SF3A2, SF3A3, SF3B5, SF3B6, SFPQ, SFSWAP,
SFT2D1, SFXN1, SFXN5, SGK1, SGK3, SGMS1, SGO2, SGPL1, SGPP1, SGSH, SGSM2, SH2B1, SH2B2, SH2B3, SH2D7, SH3BGR, SH3BP1, SH3BP2, SH3BP4, SH3D19, SH3GL1, SH3GLB2, SH3PXD2A, SH3RF1, SH3TC1,
SH3YL1, SHANK2, SHARPIN, SHBG, SHC2, SHC4, SHCBP1, SHF, SHISA4, SHKBP1, SHLD2, SHLD2P3, SHLD3, SHMT1, SHOC2, SHPK, SHQ1, SHROOM1, SHROOM3, SIAH1, SIAH2, SIDT2, SIGMAR1, SIK2, SIKE1,
SIL1, SIN3A, SIN3B, SINHCAF, SIPA1L1, SIRAL2, SIRT1, SIRT2, SIRT3, SIRT5, SIRT6, SIRT7, SIVA1, SIX4, SIX5, SKA2, SKA3, SKI, SKIC2, SKIC3, SKIC8, SKIDA1, SKP1, SLAIN2, SLBP,
SLC10A7, SLC12A1, SLC12A2, SLC12A2-DT, SLC12A4, SLC12A5, SLC12A5-AS1, SLC12A6, SLC12A7, SLC12A8, SLC13A5, SLC15A4, SLC16A1, SLC16A5, SLC16A6, SLC17A8, SLC17A9, SLC18B1, SLC1A4, SLC1A5, SLC20A1, SLC20A2, SLC22A11, SLC22A23, SLC22A4,
SLC22A5, SLC23A1, SLC23A2, SLC24A1, SLC25A10, SLC25A11, SLC25A12, SLC25A14, SLC25A15, SLC25A16, SLC25A19, SLC25A23, SLC25A24, SLC25A25, SLC25A28, SLC25A29, SLC25A3, SLC25A30, SLC25A33, SLC25A36, SLC25A37, SLC25A38, SLC25A39, SLC25A4, SLC25A40,
SLC25A43, SLC25A44, SLC25A53, SLC25A6, SLC26A11, SLC26A6, SLC27A1, SLC27A2, SLC27A3, SLC27A4, SLC27A5, SLC29A1, SLC2A1, SLC2A1-DT, SLC2A11, SLC2A2, SLC2A4, SLC2A4RG, SLC2A6, SLC2A8, SLC30A3, SLC30A4, SLC30A5, SLC30A6, SLC30A6-DT,
SLC30A7, SLC30A9, SLC31A1, SLC31A2, SLC33A1, SLC33A2, SLC34A3, SLC35A3, SLC35A4, SLC35A5, SLC35B1, SLC35B3, SLC35C1, SLC35D1, SLC35D2, SLC35D4, SLC35E1, SLC35E2B, SLC35F2, SLC35F5, SLC35F6, SLC35G1, SLC35G2, SLC35H1, SLC36A1,
SLC36A4, SLC37A1, SLC37A3, SLC38A1, SLC38A10, SLC38A12, SLC38A2, SLC38A2-AS1, SLC38A4, SLC38A4-AS1, SLC38A6, SLC38A7, SLC38A9, SLC39A1, SLC39A10, SLC39A11, SLC39A13, SLC39A13-AS1, SLC39A14, SLC39A3, SLC39A6, SLC39A7, SLC39A9, SLC3A2, SLC40A1,
SLC41A3-AS1, SLC43A1, SLC43A2, SLC44A1, SLC44A3, SLC44A3-AS1, SLC45A4, SLC48A1, SLC49A4, SLC4A1AP, SLC4A2, SLC4A7, SLC50A1, SLC51A, SLC52A2, SLC5A3, SLC5A6, SLC60A1, SLC60A2-DT, SLC61A1, SLC66A1, SLC66A2, SLC66A3, SLC67A1, SLC67A2,
SLC6A12, SLC6A6, SLC6A8, SLC71A2, SLC75A1, SLC7A2, SLC7A2-IT1, SLC7A5, SLC7A6, SLC7A6OS, SLC8B1, SLC9A1, SLC9A5, SLC9A6, SLC9A7P1, SLC9D1, SLCO4A1, SLCO4C1, SLF1, SLF2, SLIRP, SLIRP-OT1, SLMAP, SLTM, SLU7,
SLX9, SMAD1, SMAD2, SMAD3, SMAD3-AS1, SMAD4, SMAD5, SMAD7, SMAGP, SMAP1, SMAP2, SMARCA2, SMARCA4, SMARCAD1, SMARCAD1-DT, SMARCAL1, SMARCD1, SMARCD2, SMARCD3, SMARCE1, SMC1A, SMC2, SMC3, SMC4, SMC5,
SMC6, SMCHD1, SMCO4, SMCR8, SMDT1, SMG1, SMG1P1, SMG1P3, SMG5, SMG6, SMG7, SMG7-AS1, SMG8, SMG9, SMIM12, SMIM13, SMIM14, SMIM14-DT, SMIM15, SMIM19, SMIM2-AS1, SMIM26, SMIM29, SMIM30, SMIM7,
SMLR1, SMN2, SMNDC1, SMO, SMOC1, SMOX, SMPD3, SMPD4, SMS, SMTN, SMUG1, SMURF2, SMYD2, SMYD4, SMYD5, SNAP23, SNAP25-AS1, SNAP29, SNAPC2, SNAPC3, SNAPC4, SNAPC5, SNF8, SNHG1, SNHG10,
SNHG11, SNHG12, SNHG15, SNHG16, SNHG17, SNHG20, SNHG21, SNHG25, SNHG29, SNHG3, SNHG31, SNHG32, SNHG4, SNHG5, SNHG7, SNHG8, SNIP1, SNORA10, SNORA13, SNORA14B, SNORA16A, SNORA17A, SNORA21, SNORA21B, SNORA24,
SNORA24B, SNORA26, SNORA3A, SNORA44, SNORA48, SNORA50C, SNORA52, SNORA57, SNORA6, SNORA63B, SNORA64, SNORA70, SNORA71D, SNORA73A, SNORA74C-1, SNORA7A, SNORA80B, SNORA84, SNORA9, SNORD100, SNORD101, SNORD104, SNORD105, SNORD110, SNORD118,
SNORD12, SNORD12B, SNORD12C, SNORD13, SNORD14B, SNORD15A, SNORD1C, SNORD2, SNORD24, SNORD25, SNORD26, SNORD28, SNORD30, SNORD32A, SNORD33, SNORD34, SNORD36B, SNORD38A, SNORD42B, SNORD43, SNORD45A, SNORD45B, SNORD45C, SNORD46, SNORD48,
SNORD49A, SNORD4A, SNORD50B, SNORD52, SNORD54, SNORD55, SNORD58A, SNORD58B, SNORD59A, SNORD60, SNORD73B, SNORD95, SNRK, SNRNP200, SNRNP25, SNRNP27, SNRNP35, SNRNP40, SNRNP48, SNRNP70, SNRPA1, SNRPA1-DT, SNRPB2, SNRPC, SNRPD1,
SNRPD2, SNRPD3, SNRPE, SNRPF, SNRPF-DT, SNRPG, SNRPN, SNTA1, SNTB1, SNTB2, SNTG1, SNU13, SNUPN, SNURF, SNW1, SNX1, SNX10, SNX12, SNX13, SNX14, SNX15, SNX16, SNX17, SNX24, SNX25,
SNX25P1, SNX29, SNX30, SNX30-DT, SNX33, SNX5, SNX6, SNX8, SNX9, SOAT1, SOBP, SOCS1, SOCS2, SOCS3, SOCS4, SOCS6, SOCS7, SOD1, SOD2, SON, SORBS2, SORBS3, SORD2P, SORL1, SORT1,
SOS1, SOS2, SOWAHC, SOX12, SOX13, SOX18, SOX5, SOX8, SOX9-AS1, SP1, SP100, SP140L, SP3, SP5, SP6, SP7, SPA17, SPACA5, SPACA9, SPAG16, SPAG4, SPAG7, SPAG8, SPAG9, SPAST,
SPATA12, SPATA17, SPATA2, SPATA20, SPATA6L, SPATS2, SPATS2L, SPC25, SPCS1, SPCS2, SPCS3, SPCS3-AS1, SPDL1, SPECC1, SPECC1-DT, SPEG, SPEN, SPEN-AS1, SPESP1, SPG11, SPG21, SPHK1, SPHK2, SPIDR, SPIN1,
SPIN2B, SPIN3, SPIN4, SPINDOC, SPIRE1, SPIRE2, SPMIP4, SPMIP5, SPMIP6, SPNS1, SPOCD1, SPOCK2, SPON2, SPOP, SPOUT1, SPPL2A, SPPL2B, SPPL3, SPRED1, SPRED2, SPRTN, SPRY1, SPRY2, SPRYD4, SPRYD7,
SPSB1, SPTAN1, SPTB, SPTBN1, SPTLC2, SPTSSA, SQLE, SQLE-DT, SQSTM1, SRA1, SRARP, SRBD1, SRC, SRCAP, SRCIN1, SRD5A1, SRD5A3-AS1, SREBF2, SREK1IP1, SRFBP1, SRGAP1, SRGAP2, SRGAP2B, SRGAP2C, SRGAP3,
SRI, SRM, SRP14, SRP14-DT, SRP19, SRP68, SRP72, SRP72P2, SRPK1, SRPK2, SRPRA, SRPRB, SRR, SRRD, SRRM1, SRRM3, SRRM5, SRRT, SRSF1, SRSF10, SRSF11, SRSF2, SRSF3, SRSF5, SRSF6,
SRSF7, SRSF8, SRSF9, SS18, SS18L1, SS18L2, SSB, SSBP1, SSBP2, SSBP3, SSBP4, SSC4D, SSH1, SSH2, SSH3, SSR1, SSR2, SSR3, SSR4P1, SSRP1, SSU72, SSU72-AS1, SSUH2, ST13, ST3GAL5,
ST3GAL6, ST6GAL1, ST6GALNAC6, ST7-AS1, ST7-OT4, ST7L, STAG1, STAG1-DT, STAG2, STAG3L3, STAG3L4, STAG3L5P, STAM, STAM-DT, STAMBP, STAP2, STARD10, STARD3, STARD4-AS1, STARD6, STARD7, STAT1, STAT3, STAT4-AS1, STAT5B,
STAT6, STAU1, STAU2, STC2, STEAP1, STEAP2, STEAP2-AS1, STEAP3, STEEP1, STIL, STIM1, STIM1-AS1, STIP1, STK10, STK16, STK17A, STK17B, STK24, STK25, STK26, STK3, STK32C, STK33, STK36, STK4,
STK4-DT, STK40, STKLD1, STMN1, STMN3, STMP1, STN1, STOML1, STOML2, STON2, STPG1, STRADA, STRBP, STRIP1, STRN4, STT3A, STT3B, STUB1, STUB1-DT, STX10, STX16, STX16-NPEPL1, STX18, STX18-AS1, STX3,
STX5, STX5-DT, STX6, STX7, STX8, STXBP1, STXBP5, STXBP5-AS1, STXBP6, STYXL1, SUB1, SUCLA2, SUCLA2-AS1, SUCLG2, SUCLG2-DT, SUCO, SUDS3, SUFU, SUGCT, SUGP1, SUGP2, SUGT1, SUGT1P1, SUGT1P3, SUGT1P4-STRA6LP,
SUGT1P4-STRA6LP-CCDC180, SULT1A1, SULT1A2, SULT2A1, SULT6B1, SUMF2, SUMO1, SUMO2, SUN1, SUN2, SUN3, SUPT16H, SUPT20H, SUPT3H, SUPT4H1, SUPT5H, SUPT6H, SUPT7L, SURF1, SURF2, SURF4, SUSD6, SUV39H2, SUZ12, SVBP,
SVIL, SVIP, SVOP, SWAP70, SYAP1, SYBU, SYCE3, SYCP2, SYDE2, SYK, SYMPK, SYN1, SYN3, SYNC, SYNCRIP, SYNE3-AS1, SYNGAP1, SYNJ1, SYNJ2, SYNJ2BP, SYNJ2BP-COX16, SYNM, SYNRG, SYP, SYPL1,
SYT7, SYT9-AS1, SYTL1, SYVN1, SZRD1, SZT2, TAB1, TAB2, TACC1, TACC2, TACC3, TACO1, TADA1, TADA2A, TADA3, TAF11, TAF12, TAF15, TAF1A, TAF1A-AS1, TAF1B, TAF1C, TAF1D, TAF2, TAF3,
TAF4, TAF5, TAF5L, TAF6, TAF9, TAFA2, TAFA4, TAFA5, TAFAZZIN, TALDO1, TAMM41, TANGO2, TAOK1, TAOK2, TAOK3, TAP1, TAP2, TAPBPL, TAPT1, TARBP1, TARBP2, TARDBP, TARS2, TARS3, TAS1R1,
TASOR2, TASP1, TATDN1, TATDN3, TAX1BP3, TBC1D13, TBC1D14, TBC1D16, TBC1D17, TBC1D19, TBC1D2, TBC1D22A, TBC1D23, TBC1D25, TBC1D31, TBC1D32, TBC1D4, TBC1D5, TBC1D8, TBC1D8-AS1, TBC1D9B, TBCB, TBCC, TBCCD1, TBCD,
TBCEL, TBCK, TBKBP1, TBL1X, TBL1XR1, TBL2, TBL3, TBP, TBPL1, TBX1, TBX2, TBX3, TBXAS1, TCAF1, TCAIM, TCEA1, TCEA2, TCEANC2, TCERG1, TCF12, TCF25, TCF3, TCF7, TCF7L2, TCHP,
TCIM, TCOF1, TCP1, TCP11L2, TCTA, TCTN3, TDP1, TDP2, TDRD3, TDRD7, TDRKH, TDRKH-AS1, TDRP, TEAD1, TEAD2, TEAD3, TEAD4, TEC, TECPR1, TECPR2, TEDC1, TEFM, TELO2, TEN1, TEN1-CDK3,
TENM3, TENT2, TENT4A, TENT4B, TENT5A, TEP1, TEPSIN, TERF1, TERF2, TESC, TESK1, TET1, TET2, TET3, TEX10, TEX22, TEX261, TEX38, TEX9, TFAM, TFAP2A, TFAP4, TFB2M, TFDP1, TFE3,
TFEB, TFG, TFPI, TFPT, TFR2, TFRC, TGDS, TGFA, TGFBI, TGFBR1, TGFBR2, TGFBRAP1, TGIF1, TGIF2, TGIF2-RAB5IF, TGM2, TGS1, THADA, THAP1, THAP11, THAP12, THAP2, THAP4, THAP5, THAP7,
THAP8, THAP9, THAP9-AS1, THBS3-AS1, THEM4, THNSL1, THOC1, THOC3, THOC5, THOC7, THOP1, THSD4, THTPA, THUMPD1, THUMPD2, THUMPD3, THUMPD3-AS1, THYN1, TIA1, TIAL1, TICAM1, TIFA, TIGAR, TIGD1, TIGD2,
TIGD4, TIGD5, TIMM10, TIMM17A, TIMM21, TIMM22, TIMM23, TIMM23B, TIMM29, TIMM44, TIMM8A, TIMM8B, TIMMDC1, TIMP1, TIMP3, TINF2, TIPARP, TIPE1, TIPIN, TIPRL, TIRAP, TJAP1, TJP2, TJP3, TK1,
TK2, TKFC, TKT, TLCD3A, TLCD3B, TLCD4, TLCD4-RWDD3, TLE1, TLE1-DT, TLE3, TLE6, TLK1, TLK2, TLL2, TLN1, TLN2, TM2D1, TM2D2, TM2D3, TM4SF1, TM4SF1-AS1, TM4SF19-AS1, TM4SF5, TM7SF2, TM9SF1,
TM9SF2, TM9SF3, TMA7, TMBIM1, TMBIM6, TMC6, TMC7, TMCC1, TMCC1-DT, TMCO1, TMCO4, TMCO6, TMED10, TMED2, TMED7, TMED7-TICAM2, TMED9, TMEM101, TMEM106A, TMEM106B, TMEM107, TMEM109, TMEM109-DT, TMEM11, TMEM11-DT,
TMEM121, TMEM123, TMEM123-DT, TMEM126A, TMEM127, TMEM128, TMEM129, TMEM132B, TMEM134, TMEM135, TMEM138, TMEM140, TMEM141, TMEM144, TMEM14B, TMEM14B-DT, TMEM14C, TMEM150A, TMEM161A, TMEM161B, TMEM161B-DT, TMEM165, TMEM167A, TMEM167B, TMEM167B-DT,
TMEM169, TMEM170A, TMEM175, TMEM177, TMEM179B, TMEM18, TMEM18-DT, TMEM182, TMEM184B, TMEM184C, TMEM185A, TMEM186, TMEM191B, TMEM191C, TMEM192, TMEM198, TMEM198B, TMEM203, TMEM208, TMEM209, TMEM214, TMEM216, TMEM217, TMEM219, TMEM220,
TMEM220-AS1, TMEM223, TMEM229B, TMEM230, TMEM231, TMEM232, TMEM234, TMEM237, TMEM242, TMEM243, TMEM248, TMEM25, TMEM250, TMEM254, TMEM256, TMEM258, TMEM260, TMEM263, TMEM263-DT, TMEM266, TMEM267, TMEM268, TMEM272, TMEM30A-DT, TMEM33,
TMEM35B, TMEM37, TMEM38A, TMEM39A, TMEM41A, TMEM41B, TMEM44, TMEM45A, TMEM50A, TMEM50B, TMEM59, TMEM60, TMEM62, TMEM63A, TMEM63B, TMEM64, TMEM65, TMEM67, TMEM68, TMEM69, TMEM70, TMEM74B, TMEM79, TMEM80, TMEM82,
TMEM87B, TMEM97, TMEM9B, TMPO-AS1, TMPOP2, TMPPE, TMSB10, TMSB4X, TMT1B, TMTC2, TMTC3, TMTC4, TMUB1, TMUB2, TMX2, TMX2-CTNND1, TNFAIP1, TNFAIP2, TNFAIP3, TNFAIP8, TNFRSF10A, TNFRSF10A-DT, TNFRSF12A, TNFRSF1A, TNFRSF21,
TNFSF12, TNFSF12-TNFSF13, TNFSF13, TNFSF4, TNIK, TNIP1, TNIP2, TNK2, TNKS2-DT, TNNI2, TNPO1, TNPO2, TNRC18, TNRC6A, TNRC6B, TNS1, TNS2, TNS2-AS1, TNS3, TOB1, TOB1-AS1, TOB2, TOE1, TOGARAM1, TOM1,
TOM1L1, TOMM22, TOMM40, TOMM5, TOMM7, TOMM70, TONSL, TOP2B, TOP3A, TOP3B, TOP6BL, TOPORS, TOR1A, TOR1AIP1, TOR1AIP2, TOR1B, TOX2, TOX3, TOX4, TP53, TP53BP1, TP53BP2, TP53I13, TP53INP1, TP53RK,
TP53TG1, TP53TG5, TPCN2, TPD52, TPD52L1, TPGS1, TPH2, TPI1, TPI1P2, TPK1, TPM1, TPM3P9, TPM4, TPP2, TPR, TPRA1, TPRN, TPST1, TPT1, TPX2, TRA2A, TRA2B, TRABD2B, TRAF2, TRAF3,
TRAF3IP2-AS1, TRAF4, TRAF6, TRAF7, TRAK1, TRAK2, TRAM1, TRAM2, TRAM2-AS1, TRAP1, TRAPPC1, TRAPPC10, TRAPPC13, TRAPPC14, TRAPPC2, TRAPPC2L, TRAPPC4, TRAPPC5, TRAPPC6B, TRAPPC8, TRAPPC9, TRCR1, TRDMT1, TRIAP1, TRIB1,
TRIB3, TRIM11, TRIM2, TRIM23, TRIM24, TRIM25, TRIM26, TRIM28, TRIM32, TRIM33, TRIM35, TRIM36, TRIM37, TRIM4, TRIM41, TRIM46, TRIM47, TRIM50, TRIM52, TRIM56, TRIM59, TRIM65, TRIM69, TRIM7, TRIOBP,
TRIP10, TRIP12, TRIP13, TRIP4, TRIP6, TRIQK, TRIR, TRIT1, TRMT1, TRMT10C, TRMT11, TRMT112, TRMT2A, TRMT44, TRMT5, TRMT6, TRMT61B, TRMU, TRNAU1AP, TRNP1, TRNT1, TRPC4AP, TRPM4, TRPM7, TRPV4,
TRUB1, TRUB2, TSACC, TSC22D1, TSC22D1-AS1, TSC22D2, TSC22D4, TSEN15, TSEN34, TSEN54, TSFM, TSG101, TSGA10, TSHZ1, TSLIG1, TSLIG3B, TSLIG3C, TSN, TSNARE1, TSNAX, TSNAX-DISC1, TSNAX-DT, TSNAXIP1, TSPAN10, TSPAN17,
TSPAN3, TSPAN4, TSPAN9, TSPEAR-AS1, TSPOAP1, TSPYL2, TSR1, TSSK3, TST, TSTD1, TSTD2, TSTD3, TTBK2, TTC1, TTC12, TTC12-DT, TTC13, TTC14, TTC14-DT, TTC16, TTC17, TTC19, TTC21A, TTC21B, TTC23,
TTC27, TTC28, TTC28-AS1, TTC3, TTC32, TTC33, TTC36-AS1, TTC38, TTC39C, TTC4, TTC41P, TTC6, TTC7A, TTC8, TTC9, TTC9-DT, TTC9C, TTF1, TTI1, TTI2, TTL, TTLL1, TTLL11, TTLL12, TTLL4,
TTPAL, TUBA1C, TUBA3FP, TUBA4A, TUBA8, TUBB, TUBB2A, TUBB3, TUBB4B, TUBD1, TUBE1, TUBG2, TUBGCP3, TUBGCP5, TUBGCP6, TUFM, TUG1, TULP3, TULP4, TUSC1, TUSC2, TUT1, TUT4, TUT7, TVP23B,
TVP23C, TVP23C-CDRT4, TWF1, TWF2, TWF2-DT, TWNK, TWSG1, TWSG1-DT, TXLNA, TXLNG, TXN2, TXNDC11, TXNDC12, TXNDC15, TXNDC16, TXNDC17, TXNDC5, TXNIP, TXNL1, TXNL4A, TXNL4B, TXNRD1, TXNRD2, TXNRD3, TYK2,
TYMP, TYMS, TYRO3, TYW1, TYW3, TYW5, TZMP1, U2AF2, U2SURP, U2SURP-AS1, U8, UACA, UAP1L1, UBA1, UBA2, UBA3, UBA5, UBA52, UBA6, UBA6-DT, UBA7, UBAC2, UBAC2-AS1, UBALD1, UBALD2,
UBAP1, UBAP2L, UBASH3B, UBB, UBC, UBE2B, UBE2D1, UBE2D2, UBE2D3, UBE2E1, UBE2E3, UBE2G1, UBE2H, UBE2I, UBE2J2, UBE2K, UBE2L3, UBE2L6, UBE2M, UBE2N, UBE2Q1, UBE2Q2, UBE2Q2P1, UBE2Q2P13, UBE2Q2P6,
UBE2Q2P7, UBE2R2, UBE2S, UBE2V2, UBE2Z, UBE3A, UBE3D, UBE4A, UBE4B, UBL4A, UBL5, UBL7, UBL7-DT, UBN1, UBOX5, UBQLN1, UBQLN1-AS1, UBQLN2, UBQLN4, UBR1, UBR2, UBR3, UBR4, UBR5, UBTF,
UBXN1, UBXN11, UBXN2A, UBXN2B, UBXN4, UBXN6, UBXN8, UCHL3, UCHL5, UCK1, UCP2, UEVLD, UFD1, UFD1-AS1, UFSP1, UGCG, UGDH, UGDH-AS1, UGGT1, UGGT2, UGT2A3, UHMK1, UHRF2, UICLM, UIMC1,
ULK1, ULK4, UMPS, UNC119, UNC119B, UNC45A, UNC50, UNC79, UNC80, UNC93B1, UNKL, UPF1, UPF3A, UPP1, UPP2, UQCC3, UQCC4, UQCC5, UQCC6, UQCR10, UQCRC1, UQCRC2, UQCRFS1-DT, UQCRH, UQCRQ,
URB1, URB2, URGCP, URGCP-MRPS24, URI1, UROD, UROS, USB1, USF2, USF3, USH1G, USHBP1, USO1, USP1, USP10, USP11, USP12, USP13, USP14, USP15, USP19, USP2, USP2-AS1, USP22, USP24,
USP25, USP28, USP3, USP3-AS1, USP30, USP31, USP32, USP33, USP34, USP34-DT, USP36, USP37, USP38, USP38-DT, USP39, USP40, USP42, USP45, USP46, USP46-DT, USP47, USP48, USP53, USP54, USP6NL-AS1,
USP7, USP7-AS1, USP8, USPL1, UTP11, UTP18, UTP20, UTP25, UTP4, UTP6, UTRN, UTS2B, UVRAG, UVSSA, UXS1, VAC14, VAMP1, VAMP2, VAMP3, VAMP4, VAMP7, VAMP8, VAPA, VAPB, VARS2,
VASP, VAT1, VAV2, VCF1, VCP, VCPIP1, VCPKMT, VDAC1, VDAC2, VDAC3, VEGFA, VEGFB, VESTAR, VEZT, VGF, VGLL4, VHL, VIL1, VILL, VIPAS39, VIRMA, VIRMA-DT, VKORC1, VKORC1L1, VLDLR,
VLDLR-AS1, VMA21, VMA22, VMP1, VPS11, VPS13A, VPS13A-AS1, VPS13B, VPS13B-DT, VPS13D, VPS18, VPS25, VPS26B, VPS26C, VPS28, VPS33A, VPS33B, VPS33B-DT, VPS36, VPS37A, VPS37B, VPS37D, VPS39, VPS41, VPS45,
VPS4B, VPS51, VPS52, VPS54, VPS72, VPS8, VPS9D1, VRK1, VRK2, VRK3, VRTN, VSIG10, VSIG2, VSNL1, VTA1, VTI1A, VTI1B, VTN, VTRNA1-1, VWA1, VWA8, VWA8-AS1, WAC, WAPL, WAPL-DT,
WARS1, WARS2, WASF1, WASF2, WASHC2A, WASHC2C, WASHC2FP, WASHC4, WASHC5, WASL, WASL-DT, WBP1, WBP11, WBP2, WBP4, WDFY1, WDFY3, WDFY3-AS2, WDHD1, WDPCP, WDR1, WDR11, WDR11-DT, WDR12, WDR18,
WDR24, WDR25, WDR26, WDR27, WDR31, WDR35, WDR35-DT, WDR36, WDR41, WDR43, WDR45, WDR46, WDR47, WDR48, WDR5, WDR53, WDR54, WDR59, WDR5B, WDR5B-DT, WDR6, WDR62, WDR70, WDR73, WDR77,
WDR83, WDR83OS, WDR87, WDR90, WDR91, WDSUB1, WEE1, WEE2-AS1, WFDC3, WHAMM, WHRN, WHSC1L2P, WIPF2, WIPI1, WIPI2, WIZ, WNT10A, WNT2B, WRAP53, WRAP73, WRN, WRNIP1, WSB1, WSB2, WTAP,
WWC1, WWC2, WWC2-AS2, WWC3, WWOX, WWP1, WWP1-AS1, WWTR1, WWTR1-AS1, XBP1, XKR9, XPC, XPNPEP3, XPO1, XPO4, XPO5, XPO6, XPO7, XPOT, XPOTP1, XRCC3, XRCC4, XRCC6, XRN1, XRN2,
XRRA1, XTBD1, XXYLT1, XYLB, YAE1, YAE1-DT, YAF2, YAP1, YAP1-DT, YARS1, YBEY, YBX1, YBX3, YEATS4, YIF1A, YIF1B, YIPF1, YIPF2, YIPF3, YIPF4, YIPF5, YIPF7, YJU2B, YKT6, YLPM1,
YME1L1, YOD1, YPEL3, YPEL3-DT, YPEL5, YRDC, YTHDC1, YTHDC2, YTHDF1, YTHDF2, YTHDF3, YWHAE, YWHAEP7, YWHAH, YWHAQ, YWHAZ, YY1, YY1AP1, Y_RNA, Z82244.2, Z93241.1, Z93930.2, Z94721.1, Z95114.4, Z98752.4,
ZBBX, ZBED11, ZBED3, ZBED3-AS1, ZBED4, ZBED5, ZBED5-AS1, ZBED6, ZBED8, ZBED8L, ZBTB1, ZBTB12, ZBTB14, ZBTB17, ZBTB2, ZBTB20, ZBTB21, ZBTB24, ZBTB26, ZBTB33, ZBTB35, ZBTB37, ZBTB38, ZBTB39, ZBTB4,
ZBTB41, ZBTB43, ZBTB44, ZBTB44-DT, ZBTB45, ZBTB46, ZBTB48, ZBTB49, ZBTB6, ZBTB7A, ZBTB7B, ZBTB8A, ZBTB9, ZC2HC1A, ZC2HC1C, ZC3H10, ZC3H11A, ZC3H12A, ZC3H12C, ZC3H14, ZC3H15, ZC3H18, ZC3H4, ZC3H6, ZC3H7A,
ZC3H7B, ZC3HAV1, ZC3HAV1L, ZC3HC1, ZCCHC10, ZCCHC14, ZCCHC17, ZCCHC2, ZCCHC4, ZCCHC7, ZCCHC8, ZCCHC9, ZCRB1, ZCWPW1, ZCWPW2, ZDHHC1, ZDHHC12, ZDHHC14, ZDHHC16, ZDHHC18, ZDHHC2, ZDHHC20, ZDHHC21, ZDHHC23, ZDHHC3,
ZDHHC4, ZDHHC5, ZDHHC6, ZDHHC9, ZEB1, ZEB1-AS1, ZER1, ZFAND1, ZFAND2A, ZFAND2A-DT, ZFAND2B, ZFAND3, ZFAND3-DT, ZFAND5, ZFAND6, ZFAS1, ZFC3H1, ZFHX2, ZFHX3, ZFHX3-AS1, ZFP14, ZFP30, ZFP36, ZFP36L1, ZFP36L2,
ZFP37, ZFP62, ZFP64, ZFP69, ZFP69B, ZFP90, ZFR, ZFTRAF1, ZFX, ZFX-AS1, ZFYVE1, ZFYVE16, ZFYVE19, ZFYVE21, ZFYVE9, ZGPAT, ZGRF1, ZHX1, ZHX1-C8orf76, ZHX3, ZIC2, ZIK1, ZKSCAN1, ZKSCAN2, ZKSCAN3,
ZKSCAN7, ZKSCAN8, ZMAT2, ZMAT5, ZMIZ1-AS1, ZMYM2, ZMYM4, ZMYND11, ZMYND12, ZMYND19, ZNF10, ZNF106, ZNF107, ZNF112, ZNF114, ZNF12, ZNF121, ZNF134, ZNF140, ZNF142, ZNF143, ZNF148, ZNF16, ZNF165, ZNF174,
ZNF181, ZNF189, ZNF19, ZNF195, ZNF20, ZNF200, ZNF202, ZNF205, ZNF207, ZNF212, ZNF213, ZNF213-AS1, ZNF217, ZNF22-AS1, ZNF221, ZNF227, ZNF23, ZNF232, ZNF232-AS1, ZNF235, ZNF236, ZNF236-DT, ZNF24, ZNF25-DT, ZNF250,
ZNF251, ZNF252P, ZNF252P-AS1, ZNF260, ZNF263, ZNF266, ZNF267, ZNF268, ZNF271P, ZNF274, ZNF276, ZNF277, ZNF28, ZNF280C, ZNF280D, ZNF281, ZNF282, ZNF283, ZNF286B, ZNF292, ZNF3, ZNF317, ZNF318, ZNF319, ZNF321P,
ZNF326, ZNF331, ZNF333, ZNF337-AS1, ZNF341-AS1, ZNF346, ZNF354A, ZNF354B, ZNF358, ZNF367, ZNF37A, ZNF37BP, ZNF385C, ZNF391, ZNF395, ZNF397, ZNF398, ZNF407, ZNF407-AS1, ZNF408, ZNF41, ZNF410, ZNF419, ZNF420, ZNF425,
ZNF430, ZNF431, ZNF432, ZNF433, ZNF433-AS1, ZNF436, ZNF436-AS1, ZNF439, ZNF44, ZNF441, ZNF442, ZNF443, ZNF45, ZNF451, ZNF460, ZNF461, ZNF468, ZNF473, ZNF474, ZNF475, ZNF48, ZNF480, ZNF484, ZNF485, ZNF487,
ZNF490, ZNF493, ZNF500, ZNF501, ZNF503-AS2, ZNF507, ZNF514, ZNF516, ZNF516-AS1, ZNF516-DT, ZNF518A, ZNF519, ZNF521, ZNF526, ZNF528, ZNF528-AS1, ZNF529, ZNF529-AS1, ZNF540, ZNF543, ZNF546, ZNF549, ZNF550, ZNF551, ZNF552,
ZNF554, ZNF558, ZNF561, ZNF561-AS1, ZNF563, ZNF564, ZNF565, ZNF569, ZNF57, ZNF570, ZNF572, ZNF573, ZNF574, ZNF576, ZNF580, ZNF581, ZNF584, ZNF587, ZNF587B, ZNF589, ZNF592, ZNF593, ZNF596, ZNF599, ZNF600,
ZNF609, ZNF613, ZNF614, ZNF616, ZNF619, ZNF620, ZNF621, ZNF622, ZNF623, ZNF627, ZNF629, ZNF639, ZNF641, ZNF644, ZNF646, ZNF649, ZNF652, ZNF652-AS1, ZNF654, ZNF655, ZNF664, ZNF668, ZNF669, ZNF672, ZNF674,
ZNF675, ZNF680, ZNF682, ZNF687, ZNF687-AS1, ZNF688, ZNF689, ZNF692, ZNF692-DT, ZNF695, ZNF696, ZNF697, ZNF699, ZNF7, ZNF70, ZNF700, ZNF701, ZNF704, ZNF706, ZNF709, ZNF710, ZNF714, ZNF717, ZNF721, ZNF74,
ZNF746, ZNF747, ZNF747-DT, ZNF76, ZNF761, ZNF767P, ZNF768, ZNF770, ZNF773, ZNF774, ZNF775, ZNF778-DT, ZNF780A, ZNF780B, ZNF781, ZNF782, ZNF784, ZNF786, ZNF789, ZNF79, ZNF790, ZNF791, ZNF799, ZNF8, ZNF8-DT,
ZNF8-ERVK3-1, ZNF800, ZNF821, ZNF827, ZNF83, ZNF830, ZNF836, ZNF839, ZNF84, ZNF84-DT, ZNF841, ZNF845, ZNF850, ZNF850-DT, ZNF852, ZNF875, ZNF878, ZNF891, ZNF91, ZNF92, ZNFX1, ZNG1E, ZNG1F, ZNHIT1, ZNHIT6,
ZNRD2, ZNRF1, ZNRF2, ZNRF3, ZPLD2P, ZPR1, ZRANB3, ZSCAN12, ZSCAN16, ZSCAN16-AS1, ZSCAN25, ZSCAN26, ZSCAN29, ZSCAN30, ZSCAN32, ZSCAN5A, ZSCAN5A-AS1, ZSCAN9, ZSWIM4, ZSWIM6, ZSWIM7, ZUP1, ZW10, ZWILCH, ZXDB,
ZXDC, ZYX, ZZZ3
